Organism: Homo sapiens
Source: Enrichr library Elsevier Pathway Collection
Set type: genes taking part in a curated pathway
Resource: http://www.transgene.ru/disease-pathways/

Genes (19):
LIM2, GJA3, CRYAA, BFSP2, CRYGS, CRYAB, MAF, HSF1, HSF4, CRYGB, VIM, CRYBB1, CRYGC, CRYBB2, MIP, CRYGD, GJA8, BFSP1, GJC2

Gene list: Cataract, Congenital
